Organism: Homo sapiens
Source: miEAA, GO Annotations indirect mature

microRNAs (126):
hsa-let-7b-5p hsa-miR-103a-2-5p hsa-miR-106b-5p hsa-miR-122-5p hsa-miR-133a-3p hsa-miR-15a-5p hsa-miR-16-5p hsa-miR-181a-5p hsa-miR-181b-5p hsa-miR-181c-5p hsa-miR-181d-5p hsa-miR-1827 hsa-miR-186-5p hsa-miR-193b-3p hsa-miR-20a-3p hsa-miR-21-5p hsa-miR-218-5p hsa-miR-2276-5p hsa-miR-2355-5p hsa-miR-24-3p hsa-miR-25-3p hsa-miR-26b-5p hsa-miR-27a-3p hsa-miR-27b-3p hsa-miR-27b-5p
hsa-miR-29b-2-5p hsa-miR-30a-5p hsa-miR-30b-5p hsa-miR-30c-5p hsa-miR-30d-5p hsa-miR-30e-5p hsa-miR-31-5p hsa-miR-3133 hsa-miR-3183 hsa-miR-3187-3p hsa-miR-3191-5p hsa-miR-32-5p hsa-miR-324-5p hsa-miR-326 hsa-miR-330-5p hsa-miR-335-5p hsa-miR-34a-5p hsa-miR-363-3p hsa-miR-3664-3p hsa-miR-367-3p hsa-miR-3929 hsa-miR-425-3p hsa-miR-4267 hsa-miR-4281 hsa-miR-4325
hsa-miR-4423-3p hsa-miR-4433a-3p hsa-miR-4435 hsa-miR-4436b-5p hsa-miR-4478 hsa-miR-4534 hsa-miR-4540 hsa-miR-4649-3p hsa-miR-4653-3p hsa-miR-4659a-3p hsa-miR-4659b-3p hsa-miR-4695-5p hsa-miR-4699-3p hsa-miR-4701-5p hsa-miR-4715-5p hsa-miR-4722-5p hsa-miR-4723-3p hsa-miR-4768-3p hsa-miR-4772-3p hsa-miR-485-5p hsa-miR-495-3p hsa-miR-5001-3p hsa-miR-507 hsa-miR-5087 hsa-miR-510-5p
hsa-miR-512-5p hsa-miR-516b-5p hsa-miR-518c-5p hsa-miR-5196-3p hsa-miR-548s hsa-miR-555 hsa-miR-557 hsa-miR-5580-3p hsa-miR-561-3p hsa-miR-5688 hsa-miR-5690 hsa-miR-571 hsa-miR-588 hsa-miR-590-5p hsa-miR-6078 hsa-miR-6081 hsa-miR-645 hsa-miR-6509-3p hsa-miR-6514-5p hsa-miR-6515-3p hsa-miR-659-3p hsa-miR-665 hsa-miR-6715a-3p hsa-miR-6764-3p hsa-miR-6769b-3p
hsa-miR-6771-5p hsa-miR-6778-3p hsa-miR-6791-3p hsa-miR-6794-3p hsa-miR-6808-5p hsa-miR-6811-3p hsa-miR-6815-3p hsa-miR-6817-3p hsa-miR-6824-3p hsa-miR-6829-3p hsa-miR-6836-3p hsa-miR-6861-5p hsa-miR-6873-3p hsa-miR-6875-3p hsa-miR-6884-5p hsa-miR-6893-5p hsa-miR-7110-3p hsa-miR-7111-3p hsa-miR-7160-5p hsa-miR-7703 hsa-miR-7977 hsa-miR-8064 hsa-miR-8082 hsa-miR-92a-3p hsa-miR-92b-3p
hsa-miR-940

microRNA set: glycogen biosynthetic process (GO:0005978)
